# positive regulation of toll-like receptor 2 signaling pathway

Organism: Mus musculus
Source: Gene Ontology annotations
Aspect: biological process
Evidence codes: IDA direct assay; IEA electronic annotation; IMP mutant phenotype; ISO sequence orthology; ISS sequence or structural similarity

Any process that activates or increases the frequency, rate, or extent of toll-like receptor 2 signaling pathway.

Genes annotated directly (7):
- Mfhas1 (malignant fibrous histiocytoma amplified sequence 1): involved in, IMP PMID:26599367; ISS; IEA; ISO
- Hmgb1 (high mobility group box 1): involved in, IDA PMID:16267105
- Pja2 (praja ring finger ubiquitin ligase 2): involved in, ISS; IEA; ISO
- Tirap (toll-interleukin 1 receptor (TIR) domain-containing adaptor protein): involved in, ISS; ISO
- Tlr1 (toll-like receptor 1): involved in, IEA; ISO
- Cyba (cytochrome b-245, alpha polypeptide): involved in, IEA; ISO
- F2rl1 (F2R like trypsin receptor 1): involved in, IEA; ISO

Identifier: GO:0034137
Synonyms: positive regulation of TLR2 signaling pathway; positive regulation of toll-like receptor 2 signalling pathway
Parent terms: is a regulation of toll-like receptor 2 signaling pathway; is a positive regulation of pattern recognition receptor signaling pathway
Regulates: positively regulates toll-like receptor 2 signaling pathway
